# hyperthyroidism

Organism: Homo sapiens
Source: Alliance of Genome Resources disease annotations
Evidence codes: IAGP association of genotype and phenotype; IEA electronic annotation; IEP expression pattern

A thyroid gland disease that involves an over production of thyroid hormone.

Associated genes (38):
- ADIPOQ (adiponectin, C1Q and collagen domain containing): marker via orthology, IEA based on Adipoq (Rno)
- ANXA1 (annexin A1): marker via orthology, IEA based on Anxa1 (Rno)
- ANXA2 (annexin A2): marker via orthology, IEA based on Anxa2 (Rno)
- ANXA2P2 (annexin A2 pseudogene 2): marker via orthology, IEA based on Anxa2 (Rno)
- ANXA5 (annexin A5): marker via orthology, IEA based on Anxa5 (Rno)
- APOA1 (apolipoprotein A1): implicated via orthology, IEA based on Apoa1 (Rno)
- APOA2 (apolipoprotein A2): marker via orthology, IEA based on Apoa2 (Rno)
- APOC3 (apolipoprotein C3): implicated via orthology, IEA based on Apoc3 (Rno)
- BDH1 (3-hydroxybutyrate dehydrogenase 1): marker via orthology, IEA based on Bdh1 (Rno)
- CAB39 (calcium binding protein 39): marker via orthology, IEA based on Cab39 (Rno)
- CASP3 (caspase 3): marker via orthology, IEA based on Casp3 (Rno)
- CAT (catalase): marker via orthology, IEA based on Cat (Rno)
- CP (ceruloplasmin): marker via orthology, IEA based on Cp (Rno)
- CS (citrate synthase): implicated via orthology, IEA based on Cs (Rno)
- CTSL (cathepsin L): marker via orthology, IEA based on Ctsl (Rno)
- CTSV (cathepsin V): marker via orthology, IEA based on Ctsl (Rno)
- GPX1 (glutathione peroxidase 1): implicated via orthology, IEA based on Gpx1 (Rno)
- GSR (glutathione-disulfide reductase): marker via orthology, IEA based on Gsr (Rno)
- HLA-DQB1 (major histocompatibility complex, class II, DQ beta 1): implicated, IAGP PMID:17194971
- HMOX1 (heme oxygenase 1): marker via orthology, IEA based on Hmox1 (Rno)
- IGF1R (insulin like growth factor 1 receptor): marker via orthology, IEA based on Igf1r (Rno)
- IL10 (interleukin 10): marker via orthology, IEA based on Il10 (Rno)
- MB (myoglobin): marker via orthology, IEA based on Mb (Rno)
- MCM7 (minichromosome maintenance complex component 7): marker via orthology, IEA based on Mcm7 (Rno)
- MTHFR (methylenetetrahydrofolate reductase): marker via orthology, IEA based on Mthfr (Rno)
- NR1D1 (nuclear receptor subfamily 1 group D member 1): marker via orthology, IEA based on Nr1d1 (Rno)
- PCSK1 (proprotein convertase subtilisin/kexin type 1): marker via orthology, IEA based on Pcsk1 (Rno)
- PPARGC1A (PPARG coactivator 1 alpha): marker via orthology, IEA based on Ppargc1a (Rno)
- SERPINA7 (serpin family A member 7): marker via orthology, IEA based on Serpina7 (Rno)
- SERPINE1 (serpin family E member 1): marker, IEP PMID:14512089
- SLC34A1 (solute carrier family 34 member 1): marker via orthology, IEA based on Slc34a1 (Rno)
- SLC9A1 (solute carrier family 9 member A1): marker via orthology, IEA based on Slc9a1 (Rno)
- SOD1 (superoxide dismutase 1): implicated via orthology, IEA based on Sod1 (Rno)
- STK11 (serine/threonine kinase 11): marker via orthology, IEA based on Stk11 (Rno)
- TSHR (thyroid stimulating hormone receptor): implicated via orthology, IEA based on tshr (Dre)
- UCP3 (uncoupling protein 3): marker via orthology, IEA based on Ucp3 (Rno)
- UGT1A1 (UDP glucuronosyltransferase family 1 member A1): marker via orthology, IEA based on Ugt1a1 (Rno)
- VIM (vimentin): marker via orthology, IEA based on Vim (Rno)

Further genes annotated to more specific terms (48):
CD40LG, IL17A, IL23R, LTA, IL1RN, IL3, C4B, IL2, HLA-DRB1, ICAM1, FAS, C4A, THRB, IL1A, IL1B, VDR, IFNG, TG, TP53, ADRB2, BTNL2, IGF1, MT-CYB, PTPN22, IL6,
HLA-DQA1, CYP1A1, KIF1A, DNMT1, FKBP1B, IL18, TNF, ESR2, HLA-B, GC, CD40, CA1, ITGB3, GSTP1, OGG1, SLC25A16, VEGFA, HLA-DRB3, IL13, IL6R, PPARG, CCL2, CTLA4

Identifier: DOID:7998
Synonyms: hyperthyroid; overactive thyroid; primary hyperthyroidism
Parent terms: is a thyroid gland disease
Child terms with annotated genes: nonautoimmune hyperthyroidism (1); familial gestational hyperthyroidism (1); selective pituitary thyroid hormone resistance (1); Graves' disease (54); thyrotoxicosis (2)
